negative regulation of mesenchymal to epithelial transition involved in metanephros morphogenesis
Homo sapiens, miEAA, miRPathDB GO Biological process mature

microRNAs (2):
hsa-miR-155-5p, hsa-miR-34a-5p
